# synapse density variant

Organism: Caenorhabditis elegans
Source: WormBase phenotype annotations

The number of synapses per unit area of a neuron differs in the animal compared to that observed for control animals.

Genes whose perturbation gives this phenotype (30):
- irx-1 (Putative iroquois-class homeodomain protein irx-1): (RNAi) WBPaper00040363
- linc-162 (ncRNA): (RNAi) WBPaper00040363
- adt-3 (Peptidase M12B domain-containing protein): (RNAi) WBPaper00040363
- F47B3.3 (MARVEL domain-containing protein): (RNAi) WBPaper00040363
- gpx-5 (Glutathione peroxidase): (RNAi) WBPaper00040363
- F20G2.9 (ncRNA): (RNAi) WBPaper00040363
- smp-1 (Sema domain-containing protein;Semaphorin-1A): (allele) WBPaper00042107
- K01A2.5 (AB hydrolase-1 domain-containing protein): (RNAi) WBPaper00040363
- grl-4 (Ground-like domain-containing protein): (RNAi) WBPaper00040363
- snb-2 (V-SNARE coiled-coil homology domain-containing protein): (RNAi) WBPaper00040363
- ZC434.9 (ShKT domain-containing protein): (RNAi) WBPaper00040363
- zig-10 (Ig-like domain-containing protein): (allele) WBPaper00049101
- col-54 (Nematode cuticle collagen N-terminal domain-containing protein): (RNAi) WBPaper00040363
- sng-1 (Synaptogyrin homolog 1): (allele) WBPaper00039786
- col-13 (Cuticle collagen 13): (RNAi) WBPaper00040363
- F33D11.t2 (tRNA-Arg): (RNAi) WBPaper00040363
- cnt-1 (ANK_REP_REGION domain-containing protein;Arf-GAP with coiled-coil, ANK repeat and PH domain-containing protein 2;Truncated cnt-1): (RNAi) WBPaper00040363
- clec-4 (C-type LECtin): (RNAi) WBPaper00040363
- arx-5 (putative actin-related protein 2/3 complex subunit 3): (RNAi) WBPaper00040363
- mocs-1 (Molybdenum cofactor sulfurase): (allele) WBPaper00053424
- F23H12.3 (IncG): (RNAi) WBPaper00040363
- F28H1.4 (MARVEL domain-containing protein): (RNAi) WBPaper00040363
- unc-8 (Degenerin unc-8): (RNAi) WBPaper00040363
- pqn-36 (Prion-like-(Q/N-rich)-domain-bearing protein): (RNAi) WBPaper00040363
- nas-38 (Zinc metalloproteinase nas-38): (RNAi) WBPaper00040363
- col-77 (Nematode cuticle collagen N-terminal domain-containing protein): (RNAi) WBPaper00040363
- plx-1 (Sema domain-containing protein): (allele) WBPaper00042107
- F20G2.1 (DeHydrogenases, Short chain): (RNAi) WBPaper00040363
- col-12 (Cuticle collagen 12): (RNAi) WBPaper00040363
- T23B12.5 (Post-GPI attachment to proteins factor 2): (RNAi) WBPaper00040363

Identifier: WBPhenotype:0002001
Parent terms: is a nervous system morphology variant
